Organism: Homo sapiens
Source: miEAA, miRPathDB GO Biological process mature

microRNAs (27):
- hsa-miR-1207-5p
- hsa-miR-124-3p
- hsa-miR-130a-3p
- hsa-miR-133b
- hsa-miR-135a-5p
- hsa-miR-140-5p
- hsa-miR-145-5p
- hsa-miR-152-3p
- hsa-miR-155-5p
- hsa-miR-199a-5p
- hsa-miR-200a-3p
- hsa-miR-200c-3p
- hsa-miR-203a-3p
- hsa-miR-205-5p
- hsa-miR-21-5p
- hsa-miR-22-3p
- hsa-miR-34a-3p
- hsa-miR-34c-5p
- hsa-miR-433-3p
- hsa-miR-451a
- hsa-miR-4763-3p
- hsa-miR-5003-5p
- hsa-miR-590-5p
- hsa-miR-6740-5p
- hsa-miR-6789-5p
- hsa-miR-9-5p
- hsa-miR-96-5p

microRNA set: cartilage development
